# netilmicin

Organism: Homo sapiens
Source: DSigDB
Evidence: text mining of abstracts

Genes named with it (1):
- KSR1 (kinase suppressor of ras 1): PMID 24977426, 24159507, 20723254, 21333148, 22184906, 21595893
